Disease: juvenile myoclonic epilepsy 10
Species: Caenorhabditis elegans
Database: Alliance of Genome Resources disease annotations
Description: A juvenile myoclonic epilepsy that has material basis in heterozygous mutation in ICK on chromosome 6p12.1.
Identifier: DOID:0111325
Synonyms: EJM10
Parent terms: is a juvenile myoclonic epilepsy
Evidence codes: IEA electronic annotation

Associated genes (1):
- dyf-5 (Serine/threonine-protein kinase dyf-5): implicated via orthology, IEA based on CILK1 (Hsa)
